Organism: Caenorhabditis elegans
Source: Gene Ontology annotations
Aspect: cellular component
Evidence codes: IBA biological aspect of ancestor; IDA direct assay; IEA electronic annotation; IMP mutant phenotype

Genes annotated directly (2):
- eat-2 (Neuronal acetylcholine receptor subunit eat-2): part of, IMP PMID:15020415; IBA
- molo-1 (MOLO1 domain-containing protein): part of, IDA PMID:22922783; IEA

Genes annotated directly: part of, IBA (28):
lgc-22, acr-17, lgc-25, lgc-26, acr-7, pbo-5, acr-16, acr-8, acr-2, acr-15, acr-19, pbo-6, unc-29, acr-9, acr-18, unc-38, acr-25, lgc-27, lev-1, unc-63, acr-10, acr-14, acr-6, acr-3, lgc-21,
lev-8, acr-11, lgc-20

Genes annotated directly: part of, IEA (6):
- C09B8.3 (Conserved plasma membrane protein)
- F01D5.6 (TPM domain-containing protein)
- F15B9.10 (TPM domain-containing protein)
- R02D5.3 (Ground-like domain-containing protein)
- Y12A6A.1 (TPM domain-containing protein)
- Y54E2A.10 (uncharacterized protein)

GO term: acetylcholine-gated channel complex
A homo- or hetero-pentameric protein complex that forms a transmembrane channel through which ions may pass in response to acetylcholine binding.
Identifier: GO:0005892
Synonyms: nicotinic acetylcholine-gated receptor-channel complex
Parent terms: is a monoatomic ion channel complex; is a plasma membrane signaling receptor complex
